Compounds and their targets, DrugCentral
Organism: Schistosoma mansoni

panobinostat: Histone deacetylase 8 (HDAC8; pIC50 6.35; unclassified)
praziquantel: High voltage-activated calcium channel beta subunit CavB1 (Q95US7; blocker; mechanism of action; ion channel)
praziquantel: High voltage-activated calcium channel beta subunit CavB2 (Q962H3; blocker; mechanism of action; ion channel)
vorinostat: Histone deacetylase 8 (HDAC8; pIC50 6.23; unclassified)
